# positive regulation of protein localization to cell surface (GO:2000010)

Organism: Rattus norvegicus
Source: miEAA, GO Annotations indirect mature

microRNAs (1):
rno-miR-450a-5p
